Organism: Drosophila melanogaster
Source: UniBind robust binding sites
Method: ChIP-seq peaks with a well-placed motif match, within 500 bases of a transcription start site

Genes with a site, most supported first (1097):
CG16815 CG5888 CG9331 14-3-3zeta sbb retn CG13712 lncRNA:CR44676 kni lncRNA:CR45915 lncRNA:bxd lncRNA:CR44222 drongo lncRNA:CR44060 CG15394 Pgk bowl Traf4 dpy Mnn1 RpL13 Dref porin SmydA-3 CG16813
Smg5 lncRNA:CR44731 esg sna lncRNA:CR45293 brat lncRNA:CR44189 spi sick diver2{}2645 Mccc2 CG1513 tea Hdc shn CG34224 Alk Ehbp1 CG14478 grh asRNA:CR45270 Pepck2 lncRNA:CR43399 blw Letm1
CG34214 lncRNA:CR43151 hng3 Nt5a Ctr9 CG2211 stet Svil CG12016 Dpm2 CG13716 CG13711 pbl CG8281 CG44838 lncRNA:CR46003 lncRNA:CR46006 mirr BobA Tollo Z600 elgi lncRNA:CR43950 lncRNA:CR43949 Lmpt
lncRNA:CR43705 P5CDh1 lost asRNA:CR43629 CG31522 lncRNA:CR46352 CG33293 cas INE-1{}5685 CG2017 zen lncRNA:CR45906 hth CG6574 lncRNA:CR46203 lncRNA:CR46014 l(3)87Df wntD NK7.1 Atg4b Hibch mir-13b-1 mir-2c mir-13a FBtr0304170_df_nrg
FBtr0304297_df_nrg FBtr0304397_df_nrg FBtr0472713_df_nrg FBtr0472714_df_nrg FBtr0472761_df_nrg srp lncRNA:CR44133 Mic26-27 CG5916 lncRNA:CR43617 lncRNA:iab8 Abd-B gypsy4{}5740 CREG HMS-Beagle{}4853 E2f1 lncRNA:CR46056 SKIP CG17141 cnc sba Apc2 mRpS24 dan lncRNA:CR43126
ATPsyngamma Sry-alpha tmod ATPsynC mir-4949 FBtr0309655_df_nrg FBtr0309656_df_nrg CG12054 mRpL32 qless sc ovo lncRNA:CR45668 Coq7 Atx-1 nullo Acat1 orion Corp spri tsg lncRNA:CR45608 CG1324 Usp2 lncRNA:CR46254
dbr lncRNA:CR45340 lncRNA:CR44186 Pus10 ND-15 CG3436 INE-1{}2500 lncRNA:CR44220 lncRNA:CR44218 lncRNA:CR43648 PNUTS CG14339 PolrMT robo2 CG43401 RFeSP chinmo CG17646 aop lncRNA:CR43751 Rab5 dpp Elba2 Prosbeta4R1 CG33125
Bacc colt HINT1 Rrp1 gammaTub23C toc copia{}298 ND-B14.5B Mad Cog3 Sec5 lncRNA:CR43928 drm Ugt36A1 mir-1004 FBtr0304276_df_nrg FBtr0472819_df_nrg CG15429 mdg1{}305 CG15628 snsl l(2)05714 mRpL28 S2{}309 Rtnl1
Pgant5 tkv CR14033 lncRNA:CR44744 Nin vri lncRNA:CR44743 lncRNA:CR43714 Acp26Ab chic eIF4A Cpr COX5B CG11050 CG31635 homer CG13775 CG3430 uif CG43322 CG31908 Ndae1 wg mir-275 CG13793
CG7231 pes CG7367 mir-4984 FBtr0309701_df_nrg FBtr0309702_df_nrg CG42763 CG43394 PAPLA1 CG8419 lncRNA:CR44121 Btk Pp2A-29B CG13384 dachs Sema1a raw Doc{}331 brwl lncRNA:CR44149 Mtpalpha Cox10 LManI CG33695 1360{}1734
lncRNA:CR46454 dmGlut prd asRNA:CR44592 SC35 bun CG43051 snoRNA:CG43051-a pdm2 Nepl7 CG15484 CG6180 CG15480 Prosalpha6T asRNA:CR45330 asRNA:CR46479 BS{}358 snRNA:U5:34A CG16852 B4 CenG1A NimC4 Cpr35B lncRNA:CR44730 CycE
PRL-1 EndoGI 1360{}389 chif dac Tpr2 Doc{}3338 CG31809 H{}3367 INE-1{}3372 Dhc36C mEFTs lncRNA:CR45112 Socs36E lncRNA:CR43353 Fas3 lncRNA:CR44903 IFT46 CG10336 tup ssp3 Polr1D CG17544 CG10026 lncRNA:CR45722
CG10194 CG18094 cyst CG10132 lncRNA:CR43363 ref(2)P Tep4 scw COX4 bwa jockey{}4053 Dm88{}4586 spir blood{}468 Itgbn CG9265 mir-9374 FBtr0445490_df_nrg FBtr0445491_df_nrg INE-1{}5417 crc dimm INE-1{}4093 Tsp39D G{}4812
invader1{}4851 INE-1{}5547 INE-1{}6085 297{}527 CycK INE-1{}6121 lncRNA:CR43927 Haspin CG17683 1360{}3653 Dm88{}3766 INE-1{}3200 CG17883 INE-1{}3234 1360{}636 gypsy12{}3705 INE-1{}5783 INE-1{}5785 INE-1{}6217 EcR INE-1{}6230 INE-1{}6239 lncRNA:CR44161 CG9410 chk
CG45092 Eb1 koi pk wech cathD lncRNA:CR43724 CG12769 LRP1 pnut lncRNA:CR44276 pdm3 Acsl Hydr1 Rab32 CG8026 CG45085 Pkn Pdk Wnt2 lncRNA:CR43651 Smyd4-1 Urod COX7C magu
egr Syb CG12911 CG12910 CAP lncRNA:CR44302 CG13217 Cpr47Ed nompA sprt CG9003 CG34228 ths RnrS otk2 CG8321 EndoG asRNA:CR45264 Dyb fra Sin3A lncRNA:CR30055 lncRNA:CR45266 AspRS Nmda1
vg Doc4{}4996 Psc lncRNA:CR44339 Su(z)2 TppII ND-MWFE Kdm4B AQP CG4627 lncRNA:CR43918 lncRNA:CR44206 cnn mEFTu1 Roe1 CG6191 CG45088 CG6280 CG6329 Echs1 shot CtsL1 beta4GalNAcTA Shrm phyl
CG10151 ckn jockey{}830 CG30466 fus asRNA:CR45143 CG30089 Zasp52 Gpo1 Mlf Dg mRpL34 clu mrj INE-1{}4504 Sema2a knon unc-104 gypsy2{}4554 lncRNA:CR43650 mir-8 FBtr0304405_df_nrg FBtr0472709_df_nrg CG10939 l(2)k01209
insb nw POSH rdgBbeta CG6424 CG46315 lncRNA:CR44417 CG5767 CG34005 stau lolal CG42855 FBgn0265625 MFS15 rib cer hts betaTub56D Rep Oseg6 CG11018 mir-3 mir-309 mir-286 lncRNA:CR44504
FBtr0304195_df_nrg FBtr0304224_df_nrg FBtr0472704_df_nrg FBtr0472736_df_nrg FBtr0472751_df_nrg lncRNA:CR44627 CG42691 INE-1{}2217 CG11200 tapas INE-1{}2253 lncRNA:CR44652 F{}863 insc sktl ND-B14.7 ktub Isha RpL29 Sgf29 dom CG30394 CG30289 Egfr lncRNA:CR45150
HmgZ lncRNA:CR44749 HmgD Fili CG11275 VepD px CG42260 twi Klp59C wmd levy Dcp-1 pita St1 SERCA Alas Sox14 Mlp60A ocm pio ATPsynF CG3548 Pof CG33228
CG3894 CG12848 FBgn0265193 NaCP60E uzip zip Nplp1 tRNA:Ala-CGC-1-2 tRNA:Ala-CGC-1-3 INE-1{}3396 INE-1{}3456 INE-1{}3470 CG43149 Vdup1 E(bx) Tudor-SN mRpL17 miple2 klar Kah ebd1 tRNA:Ile-TAT-1-1 tRNA:Ile-TAT-1-2 Usp10 Myo61F
ND-ACP indra CG9168 rho cue Psa Iml1 Pcyt1 asRNA:CR45813 CG13917 Doc2{}3998 CG8960 dos CG12182 CG16985 lncRNA:CR44531 Tirant{}917 BtbVII Asciz eIF1 Ubi-p63E FoxL1 dib mas ImpL2
CG46460 ago Cip4 CG15020 CG11357 CG42540 CG15876 lncRNA:CR44528 spo Blimp-1 Ppat-Dpck scny Pmi PGRP-LD Cpr65Ay sfl lncRNA:CR45417 Galphai CG8620 mus312 mrva CG42307 Sh3beta exex tRNA:Leu-CAG-1-6
tRNA:Leu-CAG-1-7 lncRNA:CR43974 ERR Atg18a eIF4E3 GAPcenA Idh CG7120 Unr foi rhea CG5989 CG13308 Doc3 Doc2 Doc1 lncRNA:CR46451 bol Dhpr 412{}962 Hsp22 Hsp23 eIF4E1 fry CG16717
vsg ATPsynB Zasp67 I-2 CG43245 lncRNA:CR44547 FoxK mRpL2 scyl lncRNA:CR44720 Mob2 Dph1 ND-SGDH app eIF2beta lncRNA:CR32111 lncRNA:CR45157 CG10222 flr CG43184 Rgl Pex1 btl nuf fz
stwl shd ome bmm CG13465 Tom lncRNA:marge mnd Zip71B ind CG43678 GlyRS Plp CG7011 INE-1{}3332 lncRNA:CR43247 CG7841 CG13454 lncRNA:CR45998 Notum Diap1 CG5151 Mipp1 Su(P) CG4101
Nrt Fit2 CycT CG7430 lncRNA:CR43306 rpr skl CG6885 lncRNA:CR45938 lncRNA:CR45388 mir-315 FBtr0304507_df_nrg FBtr0472757_df_nrg snoRNA:Psi28S-2566 lncRNA:CR45916 ash1 Kap-alpha1 CG14104 cyc CG42674 FBgn0036999 BNIP3 Pss knrl CG3618
Pka-R1 INE-1{}5891 CG43702 ebd2 COX8 lncRNA:CR43940 CG43392 asRNA:CR43426 INE-1{}3739 diver2{}4032 ND-MLRQ mir-4942 INE-1{}4071 FBtr0309730_df_nrg INE-1{}3016 CG1103 Skp2 CG32944 1360{}4536 lncRNA:CR44317 lncRNA:CR44156 INE-1{}4474 Gmppb opa snRNA:U1:82Eb
lncRNA:CR45588 Tim17a2 lncRNA:CR45793 mtd lncRNA:CR44924 ECSIT disp Rm62 Osi2 gpp lncRNA:CR46131 lab INE-1{}5865 Dfd lncRNA:CR42651 lncRNA:CR45903 lncRNA:CR45904 alphaTub84B H{}1737 Mlp84B alpha-Est1 lncRNA:CR46127 CD98hc CG2698 Kmn2
lncRNA:CR44331 CheA84a stck tRNA:Tyr-GTA-1-5 tRNA:Tyr-GTA-1-4 CG44227 Pif1B Pif1A lncRNA:CR43130 pyd ScsbetaA Nmdmc Mst85C mura lncRNA:CR42549 CG9386 BckdhA CG9399 CG8312 Glut4EF CG46467 Nuak CG4565 Tsp86D SelR
Tpc1 Ugt302C1 CG6689 sea CG14710 Jupiter Elp1 Csk l(3)neo38 lncRNA:CR45595 prd1 mthl5 Cad87A CG10013 tRNA:Thr-TGT-2-5 CG18549 Vha55 Snx3 Dic1 lncRNA:CR45679 asRNA:CR17025 lncRNA:CR45914 asRNA:CR46354 lncRNA:TS26 ninaB
f-cup lncRNA:CR45590 CG12402 140up CG7987 CG7886 l(3)L1231 btsz Glys Hsc70-4 FBgn0263740 ATPsynO CG45218 AdamTS-A alpha-Man-IIb spn-E ND-23 Hmt-1 CG5478 blp msps Akt tara Sulf1 Fas1
CG14907 modSP INE-1{}5717 abd-A lncRNA:iab4 Pxd CG18213 Ns1 mRpS11 beat-IIb Prx3 F{}1377 Edg91 tRNA:Thr-AGT-1-5 CG31122 fru fray Xrp1 gukh tRNA:Val-CAC-2-6 tRNA:Ala-AGC-2-11 Ire1 Orp8 MtnC CG5191
lncRNA:CR44048 tRNA:Thr-CGT-1-3 snoRNA:CG31191-a Mvl RhoGAP93B mir-4951 FBtr0309635_df_nrg FBtr0309636_df_nrg lbe InR lncRNA:CR44034 asRNA:CR46055 glec FBgn0083984 ND-42 Cchl Polr3F PyK CG5377 wake 1360{}1814 CG7029 lncRNA:CR43654 CenB1A pnt
PolE1 CG4408 lncRNA:CR43387 mbc Nup98-96 Syx1A Orct2 asRNA:CR46093 atl Wsck tld asp CG13653 Saysd1 jigr1 Idh3g lncRNA:CR45654 CG5886 CG14545 CG43116 gro Cmpk Tirant{}1423 CG6073 CG12290
Ald1 scrib T48 CG6330 Cpr97Ea 412{}1431 wdb dsd mfrn betaTub97EF larp wdn CG33203 Doa wat Pdhb rdog mir-279 FBtr0304463_df_nrg FBtr0472724_df_nrg Brd8 Cisd2 lncRNA:CR44022 Ptp99A CG1907
Obp99c Obp99d kay Zip99C CG34133 CG2218 zfh1 lncRNA:CR46220 PNPase INE-1{}3999 lncRNA:CR45556 heph pan INE-1{}4165 Ank PMCA INE-1{}5363 zfh2 Tdg lncRNA:CR43958 mav mir-954 INE-1{}1916 FBtr0304451_df_nrg FBtr0472762_df_nrg
gw lncRNA:CR45123 asRNA:CR44029 INE-1{}2897 INE-1{}3324 ATPsynbeta CG11076 INE-1{}3408 tyn ewg CG3777 lncRNA:CR44751 l(1)sc sdk INE-1{}5277 CG3655 CG3638 CG32813 sta inc Adar prage CG4199 Rtca ph-p
D2hgdh Pgd CG2924 lncRNA:CR45480 Raf CG2841 CG12496 trol sgg w CG10804 lncRNA:roX1 CG2930 cib lncRNA:CR32773 CG44774 Ptp4E spoon Snx27 CG16721 CG15891 CG3815 ND-ASHI Fum1 CG14441
lncRNA:CR44084 bou CG14427 mir-4956 FBtr0309707_df_nrg FBtr0309708_df_nrg CG1958 CG2059 fs(1)h mys cyr Trxr1 sni CG1387 lawc Miga CG1440 Trf4-1 transib2{}4596 oc Moe His3.3B mgl lncRNA:CR44016 CG2889
nocte ras stx lncRNA:CR44766 Rph sesB Imp vex Klp10A Lint-1 CG1738 Amun CkIIbeta CG1924 Fpgs1 Smr lncRNA:CR44619 sno mew lncRNA:CR45018 Pdcd4 lncRNA:CR44655 mamo mud NetA
NetB Flo2 CG9518 CG9514 Dbct CG11655 lncRNA:CR44353 lncRNA:CR44354 sog lncRNA:CR44893 CG9281 CG15601 CG11679 CG8206 sun Cyp1 CG9921 Dsp1 mbt lncRNA:CR46147 Axs Chchd2 RhoGAPp190 CG12986 CG6847
Ggt-1 CG15040 phtm bnb rictor out Pfrx zld Hers amn run Abca3 anox SLIRP1 slgA mst invader1{}2608 CG42346 fog zyd su(f) CG17162

Transcription factor: gt (giant)
